Organism: Drosophila melanogaster
Source: Alliance of Genome Resources curated wild-type expression

Genes expressed here (6):
- dsx-c73A (doublesex cognate 73A): (embryonic stage 17, RNA in situ) PMID:18351665; (embryonic stage 16, RNA in situ) PMID:18351665; 1 more
- Gr2a (Gustatory receptor 2a): (larval stage, in situ reporter) PMID:11257221
- Nach (nach): (second instar larval stage, in situ reporter) PMID:12848938
- Obp56a (Odorant-binding protein 56a): (third instar larval stage, in situ reporter) PMID:11729153
- Obp56e (Odorant-binding protein 56e): (third instar larval stage, in situ reporter) PMID:11729153
- ppk28 (pickpocket 28): (second instar larval stage, in situ reporter) PMID:12848938

Further genes annotated to more specific terms (3):
- dimm (dimmed)
- Phm (Peptidylglycine-alpha-hydroxylating monooxygenase)
- Poxn (Pox neuro)

Structure: Kolbchen
Club-like sensory structure found in the thoracic segments of the embryo/larva.
Identifier: FBbt:00005199
Parent terms: is a eo-type sensillum; is a embryonic/larval thoracic sensillum
Child terms with annotated genes: lateral Kolbchen lbd (4)
